RABGAP1 (Homo sapiens): relations recorded in MSigDB transcription factor motif sets

RABGAP1 has its expression controlled by ARNT; FOXO4; GATA3; MYC; NRF1; SP1.